Organism: Rattus norvegicus
Source: miEAA, GO Annotations indirect mature

microRNAs (9):
rno-miR-130a-3p, rno-miR-139-5p, rno-miR-290, rno-miR-30a-5p, rno-miR-30b-5p, rno-miR-30c-5p, rno-miR-30e-5p, rno-miR-382-5p, rno-miR-98-5p

microRNA set: germ cell development (GO:0007281)
